Organism: Rattus norvegicus
Source: Alliance of Genome Resources disease annotations
Evidence codes: IEA electronic annotation

Associated genes (1):
- Ndp (norrin cystine knot growth factor NDP): implicated via orthology, IEA based on NDP (Hsa)

Disease: X-linked exudative vitreoretinopathy 2
An exudative vitreoretinopathy that has material basis in mutation in NDP on chromosome Xp11.3.
Identifier: DOID:0111413
Synonyms: EVR2; EVRX; familial exudative vitreoretinopathy, 2; familial exudative vitreoretinopathy, X-linked recessive; FEVRX; FEVR, X-Linked
Parent terms: is a exudative vitreoretinopathy; is a X-linked monogenic disease
